# transverse filament

Organism: Canis lupus familiaris
Source: Gene Ontology annotations
Aspect: cellular component
Evidence codes: IEA electronic annotation

A structural unit of the synaptonemal complex that spans the regions between the lateral elements and connects them.

Genes annotated directly (1):
- SYCP1 (synaptonemal complex protein 1): located in, IEA

Identifier: GO:0000802
Parent terms: is a cellular anatomical structure; part of synaptonemal complex
